Signature: Breast_Speers09_24genes
Species: Homo sapiens
Database: GeneSigDB
Description: Supplementary Table 3. Kinases overexpressed in ER-positive breast cancer
Tissue: Breast
Study organism: Human
Platform: affy_U133A
Source paper: PMID 19808870, ST31

Genes (22):
- MAP3K12 (mitogen-activated protein kinase kinase kinase 12)
- FGFR1 (fibroblast growth factor receptor 1)
- ERBB3 (erb-b2 receptor tyrosine kinase 3)
- SGK3 (serum/glucocorticoid regulated kinase family member 3)
- NME5 (NME/NM23 family member 5)
- NBEA (neurobeachin)
- KIF13B (kinesin family member 13B)
- ITPK1 (inositol-tetrakisphosphate 1-kinase)
- IKBKB (inhibitor of nuclear factor kappa B kinase subunit beta)
- NME3 (NME/NM23 nucleoside diphosphate kinase 3)
- PCBP2 (poly(rC) binding protein 2)
- STK39 (serine/threonine kinase 39)
- CDK17 (cyclin dependent kinase 17)
- DDR1 (discoidin domain receptor tyrosine kinase 1)
- IRS1 (insulin receptor substrate 1)
- DCLK1 (doublecortin like kinase 1)
- PRKG1 (protein kinase cGMP-dependent 1)
- HSPB8 (heat shock protein family B (small) member 8)
- PCK1 (phosphoenolpyruvate carboxykinase 1)
- DUSP4 (dual specificity phosphatase 4)
- FGFR3 (fibroblast growth factor receptor 3)
- STK32B (serine/threonine kinase 32B)
